Organism: Homo sapiens
Source: miEAA, miRPathDB GO Cellular component mature

microRNAs (14):
- hsa-miR-124-3p
- hsa-miR-5194
- hsa-miR-1914-3p
- hsa-miR-34a-5p
- hsa-miR-92a-2-5p
- hsa-miR-221-3p
- hsa-miR-744-5p
- hsa-miR-2278
- hsa-miR-186-5p
- hsa-miR-3928-3p
- hsa-miR-6738-5p
- hsa-miR-328-3p
- hsa-miR-31-5p
- hsa-miR-25-3p

microRNA set: ruffle membrane
